Organism: Homo sapiens
Source: Harmonizome dataset GO Biological Process Annotations 2015
Set type: biological process

Genes (303):
AACS, ABL1, ABL2, ACHE, ACSL3, ADAM8, ADAM9, ADCYAP1, ADORA1, ADORA2B, ADORA3, ADRB1, AGT, AGTR2, AIM2, ALOX12B, ALOX15B, ANG, ANKRD1, AP1G1, AQP1, ARRB1, ATG5, ATG7, ATP6AP1,
AVP, AVPR1A, BAD, BLK, BMP6, C1QTNF1, C1QTNF12, C1QTNF3, C2CD2L, C5, CACNA1G, CACNA1H, CADM1, CADPS2, CAPN10, CARD8, CARMIL2, CARTPT, CASP1, CASP5, CCL19, CCL3, CD14, CD2, CD274,
CD276, CD34, CD38, CD58, CDK5, CDK5R2, CHIA, CHMP2A, CHRNB2, CLEC4E, CLEC5A, CLEC6A, CLEC9A, CLTRN, CPB2, CREB1, CRH, CRHR1, CRTAM, CSF1R, CXCL12, CYBA, CYP4A11, CYP4F2, DNM1L,
DOC2B, DPYSL2, DRD2, DRD3, DTNBP1, EDN1, EDN3, EDNRB, F2R, F2RL1, FCER1A, FCER1G, FCN1, FFAR2, FGA, FGB, FGG, FGR, GAB2, GAL, GALR1, GATA3, GCG, GCK, GDNF,
GHRH, GHRHR, GHRL, GIP, GIPR, GJA1, GLMN, GLRA1, GLUD1, GLUL, GOLPH3, GOLPH3L, GPER1, GPLD1, GPR68, GRIK1, GRK2, HCAR2, HGS, HIF1A, HLA-E, HTR2B, HTR6, HYAL2, IFNAR1,
IFNG, IL10, IL13, IL1A, IL1B, IL2, IL26, IL33, IL33R, IL4R, IL5, IL6, ILDR1, INHA, INHBA, INHBB, INS, IRF3, IRS2, ISL1, JAK2, KCNN4, KISS1R, KNG1, LACRT,
LAMP1, LEP, MAP2K6, MAPK9, MCU, MIF, MS4A2, MYO18A, MYRIP, NCS1, NKX3-1, NKX6-1, NLGN1, NLGN2, NLRP1, NLRP10, NLRP12, NLRP2, NLRP3, NMB, NMU, NOD2, NPPB, NPR1, NPY2R,
NR0B2, NR1H2, OGA, OR51E2, OXCT1, OXT, OXTR, P2RX4, P2RX7, P2RY1, P2RY2, PAEP, PANX1, PAX6, PCK2, PDCD6IP, PDX1, PFKFB2, PFKM, PHPT1, PINK1, PLA2G10, PLA2G1B, PLA2G6, PLA2R1,
PLB1, PLCB1, PPARD, PPIA, PPID, PPP3CB, PRKCE, PRKCZ, PSMD9, PTGER4, PTPN11, PYCARD, PYDC1, RAB15, RAB27A, RAB27B, RAB2B, RAB3A, RAB3D, RAB3GAP1, RAB5A, RAB7A, RAB8B, RAB9A, RASL10B,
RBP4, RETN, RGCC, RPH3AL, RUNX1, S100A8, S100A9, SAA1, SCAMP5, SCIN, SDC1, SDC4, SDCBP, SEC24A, SERP1, SLC30A8, SLC6A1, SNCA, SNF8, SNX4, SOX11, SOX4, SPHK1, SRC, SRI,
STAM, STX1A, STX1B, STX4, STXBP1, STXBP5, STXBP5L, SYK, SYT1, SYT7, SYT9, SYTL2, SYTL4, TAC1, TAC4, TACR1, TACR2, TARDBP, TCF7L2, TEK, TGFB1, TGFB2, TGFB3, TLR2, TMF1,
TNF, TNFRSF11A, TNFRSF14, TNFRSF4, TNFSF11, TNFSF15, TNFSF4, TRH, TRIM16, TSG101, TWIST1, UCN, UCN3, UNC13A, UNC13B, UNC13D, VAMP3, VAMP7, VAMP8, VEGFC, VPS4A, VPS4B, VTCN1, WNT5A, XBP1,
ZNF384, ZP3, ZP4

Gene list: positive regulation of secretion
Any process that activates or increases the frequency, rate or extent of the controlled release of a substance from a cell or a tissue. (Gene Ontology, GO_0051047)
Link: http://amigo.geneontology.org/amigo/term/GO:0051047
